Organism: Danio rerio
Source: Alliance of Genome Resources disease annotations
Evidence codes: IEA electronic annotation

Associated genes (20):
- ambp (alpha-1-microglobulin/bikunin precursor): marker via orthology, IEA based on AMBP (Hsa), Ambp (Rno)
- bglap (bone gamma-carboxyglutamate protein): marker via orthology, IEA based on BGLAP (Hsa)
- bglapl (bone gamma-carboxyglutamate (gla) protein, like): marker via orthology, IEA based on BGLAP (Hsa)
- cahz (carbonic anhydrase): marker via orthology, IEA based on Ca2 (Rno)
- casr (calcium sensing receptor): implicated via orthology, IEA based on CASR (Hsa)
- cd44b (CD44 molecule (IN blood group) b): marker via orthology, IEA based on Cd44 (Rno)
- epx (eosinophil peroxidase): marker via orthology, IEA based on MPO (Hsa)
- f2 (coagulation factor II, thrombin): implicated via orthology, IEA based on F2 (Hsa)
- fn1a (fibronectin 1a): implicated via orthology, IEA based on FN1 (Hsa)
- fn1b (fibronectin 1b): implicated via orthology, IEA based on FN1 (Hsa)
- il1fma (interleukin-1 family member A): implicated via orthology, IEA based on IL1RN (Hsa)
- mgp (matrix Gla protein): implicated via orthology, IEA based on Mgp (Rno)
- mpx (myeloid-specific peroxidase): marker via orthology, IEA based on MPO (Hsa)
- oxgr1a.1 (oxoglutarate (alpha-ketoglutarate) receptor 1a, tandem duplicate 1): implicated via orthology, IEA based on OXGR1 (Hsa)
- oxgr1a.2 (oxoglutarate (alpha-ketoglutarate) receptor 1a, tandem duplicate 2): implicated via orthology, IEA based on OXGR1 (Hsa)
- oxgr1a.3 (oxoglutarate (alpha-ketoglutarate) receptor 1a, tandem duplicate 3): implicated via orthology, IEA based on OXGR1 (Hsa)
- pth1a (parathyroid hormone 1a): marker via orthology, IEA based on PTH (Hsa)
- pth1b (parathyroid hormone 1b): marker via orthology, IEA based on PTH (Hsa)
- slc26a1 (solute carrier family 26 member 1): implicated via orthology, IEA based on SLC26A1 (Hsa)
- spp1 (secreted phosphoprotein 1): marker via orthology, IEA based on Spp1 (Rno) | implicated via orthology, IEA based on SPP1 (Hsa)

Further genes annotated to more specific terms (6):
- clcn5a (Cl-/H+ antiporter 5a)
- clcn5b (Cl-/H+ antiporter 5b)
- nherf1a (NHERF family PDZ scaffold protein 1a)
- nherf1b (NHERF family PDZ scaffold protein 1b)
- slc34a1a (solute carrier family 34 member 1a)
- slc34a1b (solute carrier family 34 member 1b)

Disease: calcium oxalate nephrolithiasis
A nephrolithiasis that is characterized by characterized by stones composed of calcium oxalate and that has material basis in compound heterozygous mutation in the SLC26A1 gene on chromosome 4p16.
Identifier: DOID:0080652
Synonyms: calcium oxalate urolithiasis; CAON
Parent terms: is a nephrolithiasis
Child terms with annotated genes: hypophosphatemic nephrolithiasis/osteoporosis (4); X-linked nephrolithiasis type I (2)
